Organism: Homo sapiens
Source: Enrichr library Rare Diseases AutoRIF ARCHS4 Predictions
Set type: genes associated with a disease
Resource: https://amp.pharm.mssm.edu/geneshot/

Genes (200):
SELENOP, KDM5C, DSG2, HNF4A, SDC1, SDCBP2, BTNL8, CES2, MALL, GALNT3, C1orf115, CD2AP, CAPN5, AKT1, ZG16, MYO5B, SOWAHB, POF1B, MLEC, SUCLG2, CYP4F12, NBL1, KRT20, MYO1D, ZDHHC5,
CTNND1, SH3D19, KHNYN, CTNNA1, EPS8L2, FXYD3, EIF4G1, PLS1, AMN, CDC42EP5, NFE2L1, MAPK13, MOGAT2, PACSIN2, CDX2, APH1A, HUWE1, FCGBP, TAOK2, KLF5, AOC1, NR1I2, TJP3, FAM120A, ITPR3,
LAD1, SMG5, CLDN7, ADIPOR2, PKP3, FLNB, RXRA, DGAT1, SACK1H, CPT1A, CLRN3, ENTPD5, MOGS, EPCAM, SERINC2, CDH1, MISP, ATP8B1, STK24, SLC9A3, ANXA11, SPINT1, CDC42BPB, RRBP1, CBLC,
CHP2, ARHGEF16, GNA11, CAST, PRR15L, PARP4, UPF1, SLC12A7, SUPT6H, MGAT4B, PLXNB2, USH1C, FUT3, CEACAM1, TMEM127, CLDN23, PRSS8, NOP9, BAIAP2L2, NHSL3, GPA33, ADH1C, TRIM31, IL13RA1, FAM3D,
LRP5, NR1H4, NHERF4, CANT1, MST1R, TMBIM1, CLDN3, CDH17, CGN, MYO1A, ANPEP, CEP170B, MYH14, PHGR1, BAIAP2L1, MUC13, FABP1, ATP1A1, INAVA, TSPAN8, TEP1, UBR4, CLUH, CNOT12, ACOX1,
SLC39A5, MINK1, GUCY2C, GANAB, ST6GALNAC1, ESRRA, LGALS4, CREB3L3, PCK2, GUCA2A, ISX, ACSL5, SEC16A, PLCB3, MYH9, ELMO3, TJP2, ST14, BTNL3, JUP, SLC26A3, LASP1, CAPN1, GAK, CNOT1,
PCK1, TMEM54, DNM2, GCN1, LRP10, ERBB3, HSD11B2, ARHGEF5, CDC42BPG, LSR, SLC39A14, PCDH1, INF2, ARFGEF2, CDX1, TM9SF3, ACTN4, PRAP1, MYO1C, MTTP, CDHR5, EPS8L3, ESRP2, RAB25, MVP,
LGALS3BP, MTMR11, CDHR2, TCF20, ENTPD8, CCL15-CCL14, HDLBP, PTPRH, VIL1, DMBT1, HKDC1, ELF3, SLC39A7, KIAA1671, B3GNT3, CLCA4, CLCA1, MAOA, SP1, BLTP2, PLEKHG6, PCNX3, F11R, MEP1A, TGOLN2

Set: Krukenberg carcinoma
